# negative regulation of T cell migration (GO:2000405)

Organism: Rattus norvegicus
Source: miEAA, GO Annotations indirect mature

microRNAs (1):
rno-miR-423-3p
